Organism: Homo sapiens
Source: ChEA3 tissue library, heart
Content: genes co-expressed with the factor in samples of this tissue

Co-expressed genes (300):
IFNAR1, ELF1, RBMS2, TACC1, EPAS1, GRB10, AKT3, ESYT2, CPNE8, PALM2AKAP2, ACER2, SWAP70, CEP104, ZNF791, PURA, ARHGEF10, SYNJ1, MTMR12, LATS2, AKAP10, TEP1, SAMD8, DGKE, FNDC3B, TAOK3,
DOCK9, SETD7, TRIM38, PICALM, RP11-288H12.3, SECISBP2L, TLCD2, BICRAL, EPB41L2, RAB3GAP1, IRAK4, TCP11L1, MTMR10, NEGR1, FLT1, RAB30, ZNF585B, ALPK1, SNX19, PDE12, TGOLN2, ARHGAP21, ZBTB21, USP12, RELCH,
ARHGEF7, ARID4A, CRK, PTPN12, SPAG9, APBB2, XIAP, GIT2, ATF6, BTN2A3P, RAB33B, SP100, GARRE1, CDK17, CCNH, SLFN11, NSUN4, FOSL2, NMT2, MBNL2, KMT2E, LATS1, TRAF6, PTPRM, PDE8A,
ZNF841, CNOT4, ZNF37A, RNF111, PARP14, TBCCD1, C9orf85, TRMT10B, RAPH1, PLEKHM1P1, ASXL2, DNAJC3, CA6, ZFC3H1, TBK1, FBXL3, WDR44, SNTB2, KIF3A, KLC1, ZHX1, NPHP3, INVS, RNF13, ZC3H7A,
SLC23A3, WDR47, HERC4, NDEL1, ARID5B, SEC22C, CASP4, TMEM154, FAM120A, MSN, PTPDC1, XRRA1, PRKCE, STXBP3, BAG5, USP53, TNRC6A, CMAHP, ARHGAP29, PHC3, ETV6, TRAPPC10, ZNF394, GNAQ, GK5,
LRRC57, PDZD8, MIDEAS, USP8, LRCH1, BMPR2, LMBR1L, PARD3B, MTFR1, STAM2, RAB22A, ZNHIT6, NEDD9, TMEM106A, SGK1, FCHO2, RAB2B, TAPBP, CARD6, TM2D1, ARID4B, WHAMMP2, HOOK3, OTULIN, TRNT1,
CCDC186, TLK1, SLC25A32, EXOC8, ZNF224, ITGA6, RUFY2, STX7, ZFP28, ADGRF5, WIPF2, ARB2A, KCTD18, RPL32P3, ARL13B, ZMYM6, AFF1, LRRFIP1, CYLD, LRRC37A16P, TBC1D23, DPP8, PPM1D, TMEM192, CNST,
ZNFX1, MIA3, GIGYF2, PEAK1, METTL8, DDX59, KIF16B, BRD10, CNOT6L, ITGA1, AHCTF1, AL136097.1, PTPRB, NOM1, AGFG1, WWC2, ITCH, UGGT1, C2orf42, LYSMD3, PIK3CA, DUSP11, SMC5, DCUN1D3, RBMS3,
NCK1, EOGT, PPP4R1L, TMEM131, BTBD7, PDE10A, CNEP1R1, MAP1B, EFCAB14, RUFY3, CRYZL1, DCAF17, HSPA4L, FBXL18, MORC3, PTPN14, PLSCR1, PLEKHA3, LUZP1, IBTK, RP2, ZNF230, NMD3, CLIP1, YTHDC2,
ZFP91, PREX2, POLK, IZUMO1, SOCS4, ENTPD5, SLC33A1, TMOD2, DDX60L, CCDC68, EEA1, RBM43, ETS1, PARP9, KLHL20, YIPF6, NUFIP2, SCAF11, ZHX3, PLEKHG1, GRAMD4P3, PCDHB13, SLFN12, CLN5, KLHDC10,
STK3, SLC30A7, FILIP1L, LINC02693, DHFR2, ANKHD1-EIF4EBP3, TBC1D8B, WWTR1, CEP112, AKAP11, CWC25, SOS1, ZNF621, FOXO1, RASAL2, EXOC1, ZNF750, RBBP5, GPATCH11, PCDHGA11, KDSR, AC063976.7, AIDA, TCTN1, BMAL1,
ATP11B, GLIPR1L2, FLI1, SH3RF1, FHIP2A, SLC12A6, MCL1, F8, TCF4, MAML2, SUSD6, ZC3H8, NEK1, GFOD2, CHM, OGFOD1, CAMSAP2, HGSNAT, BTBD19, RSPH3, ZNF563, AL354822.1, IKBKB, RABL3, BLZF1

Transcription factor: KLF7 (KLF transcription factor 7)
